Organism: Rattus norvegicus
Source: Gene Ontology annotations
Aspect: molecular function
Evidence codes: IBA biological aspect of ancestor; IDA direct assay; IEA electronic annotation; ISO sequence orthology; ISS sequence or structural similarity; TAS traceable author statement

Genes annotated directly (8):
- Adh1c: enables, TAS PMID:12631290; IDA PMID:1558299; IEA; ISO
- Adh4: enables, IBA; IEA; ISO
- Adh5: enables, IDA PMID:18207224; IEA; ISS; IBA; 1 more
- Adh6: enables, IEA; ISO
- Adh7: enables, IDA PMID:10829036; TAS PMID:12631290; IEA; ISS; 1 more
- Adhfe1: enables, IEA; IBA
- Akr7a3 (aldo-keto reductase family 7 member A3): enables, IDA PMID:12071861
- Dhrs9: enables, ISS; IEA; ISO

Genes annotated directly: enables, IEA (5):
- Adh6a
- Hsd17b10
- Hsd17b6
- Hsd3b1
- Rdh16

Further genes annotated to more specific terms (12):
Rdh12, Sdr9c7, Dhrs7c, Rdh7, Hsd17b13, Akr1c3, Rdh5, Dhrs3, Rdh10, Sdr16c5, Rdh8, Sord

GO term: alcohol dehydrogenase (NAD+) activity
Catalysis of the reaction: an alcohol + NAD+ = an aldehyde or ketone + NADH + H+.
Identifier: GO:0004022
Synonyms: aldo-keto reductase (NAD) activity
Parent terms: is a alcohol dehydrogenase [NAD(P)+] activity
Child terms with annotated genes: L-iditol 2-dehydrogenase (NAD+) activity (1); all-trans-retinol dehydrogenase (NAD+) activity (19); aryl-alcohol dehydrogenase (NAD+) activity (1); 11-cis-retinol dehydrogenase (NAD+) activity (1); ethanol dehydrogenase (NAD+) activity (2)
